GO term: positive regulation of substrate-dependent cell migration, cell attachment to substrate
Species: Sus scrofa
Database: Gene Ontology annotations
Description: Any process that activates or increases the frequency, rate or extent of substrate-dependent cell migration, cell attachment to substrate.
Identifier: GO:1904237
Synonyms: positive regulation of substrate-bound cell migration, cell attachment to substrate; up regulation of substrate-bound cell migration, cell attachment to substrate; up regulation of substrate-dependent cell migration, cell attachment to substrate; up-regulation of substrate-bound cell migration, cell attachment to substrate; up-regulation of substrate-dependent cell migration, cell attachment to substrate; upregulation of substrate-bound cell migration, cell attachment to substrate
Parent terms: is a positive regulation of cell-substrate adhesion; is a positive regulation of cell migration; is a regulation of substrate-dependent cell migration, cell attachment to substrate
Regulates: positively regulates substrate-dependent cell migration, cell attachment to substrate
Aspect: biological process
Evidence codes: IEA electronic annotation

Genes annotated directly (2):
- FN1 (fibronectin 1): involved in, IEA
- STK4 (serine/threonine kinase 4): involved in, IEA
